Organism: Homo sapiens
Source: miEAA, NPInter mature

microRNAs (1):
- hsa-miR-769-3p

microRNA set: ESF1
